# extranodal marginal zone lymphoma of mucosa-associated lymphoid tissue

Organism: Xenopus laevis
Source: Alliance of Genome Resources disease annotations
Evidence codes: IEA electronic annotation

A marginal zone B-cell lymphoma that has material basis in mucosal tissue involved in antibody production.

Associated genes (6):
- cxcr4.L (C-X-C motif chemokine receptor 4 L homeolog): marker via orthology, IEA based on CXCR4 (Hsa)
- bcl10.L (BCL10, immune signaling adaptor L homeolog): implicated via orthology, IEA based on BCL10 (Hsa)
- bcl10.S (BCL10, immune signaling adaptor S homeolog): implicated via orthology, IEA based on BCL10 (Hsa)
- malt1.S (MALT1 paracaspase S homeolog): implicated via orthology, IEA based on MALT1 (Hsa)
- malt1.L (MALT1 paracaspase L homeolog): implicated via orthology, IEA based on MALT1 (Hsa)
- cxcr4.S (C-X-C motif chemokine receptor 4 S homeolog): marker via orthology, IEA based on CXCR4 (Hsa)

Identifier: DOID:0050909
Synonyms: LYMPHOMA, MUCOSA-ASSOCIATED LYMPHOID TYPE; Lymphoma of Mucosa Associated Lymphoid Tissue; MALT lymphoma; MALT lymphoma of the dura; MALT LYMPHOMA, SOMATIC; mucosa associated lymphoid tissue lymphoma
Parent terms: is a marginal zone lymphoma
